ASCL3 (achaete-scute family bHLH transcription factor 3)
Homo sapiens, ChEA3 tissue library, urinary

Content: genes co-expressed with the factor in samples of this tissue

Co-expressed genes (300):
RP1-69E11.3, SFR1P2, SALL4P7, OR5BR1P, BRD9P1, IFNA5, CTB-164L20.1, RP11-167P22.5, RBM22P12, GP9, CTD-2014N11.2, LRRC38, RP11-588F10.1, PPBP, KRT19P3, RP11-864G5.1, NPM1P13, RP11-288G3.3, MRPL42P2, MMP3, ZSCAN5B, RP11-56O18.1, DIO3, LY6G6F, RP11-680H20.1,
RP11-313H3.1, USP9YP28, KNOP1P5, RPL19P13, RP11-151H2.1, RP4-781L3.1, SFT2D3, AC104698.2, PF4, RP4-560B9.4, OR10Q1, METTL21C, PTP4A1P3, ZNF603P, AC009518.2, TCEAL4P1, RPL12P45, RP11-184B22.2, GJA8, RARS1P1, IFNWP5, RP1-313L4.4, VN1R65P, KRT18P13, CCNG2P1,
OR56A7P, IFNA13, RP5-1099C19.2, SPMIP10, IL20, RP11-109N23.5, RP13-638C3.6, GRK7, SUMO2P18, KRT18P53, IQCF5, RP1-49C23.1, RP11-536C10.9, RP11-476B13.2, RP11-113D6.9, RP11-172C16.5, UTP11, GP5, CICP23, PHC3, PPP1R27, C15orf40, VIM2P, RP11-640N20.1, RPL6P21,
ITGA2B, RRM2P2, SSU72, SPDYE7P, RP4-675G8.3, RP11-244N20.7, FUT2BP, RPSAP43, FANCD2OS, DDX17, RP11-700F16.2, RP11-331F4.1, AP000593.6, CXCL8, EXOSC6, ZNF271P, SPAG11B, YIPF4, GCNA, ANKLE2, EEF1A1P40, PNLIPP1, HEATR9, RP11-472F14.4, RFWD3,
AC007325.1, EXD1, METTL2B, RP11-430G17.1, RP11-449H3.1, TSPAN5, TBXA2R, WDR73, AC068044.1, PEX26, DNM1P38, ORAI2, ARHGAP42P5, CYB561A3, AC009967.3, UBE2L5, VHLL, UBE2V2, DDX43P1, HARS1, ZNF639, PLD6, SUMO2P6, MYL10, SLC35B1,
RP11-606M12.1, AC026954.6, GCK, RP11-333E13.4, VTI1BP4, TERB2, TSLIG1, SLC35E3, POMT2, SPACA7, HIF1AN, GATD1, RP1-258N20.3, KRT8P29, SPRYD4, ZNF713, AP1M1, AL360294.1, RP11-599B13.8, RP11-365O16.5, FAM131A, RP11-9E13.4, AC005176.2, GP1BA, MARCHF9,
MAGEB10, AC009477.7, SLC10A5P1, RPP14, AC110926.4, DNAJC14, RPL7AP65, TYW5, NDUFB4P8, RP11-395P16.1, HSCB, MDM4, TNFRSF9, STKLD1, DAPK2, SNRPD1, CEP19, FBXL20, TGIF2P1, KAT7, TSPAN10, RP11-365D23.2, AC010287.1, CXCL1P1, EIF3EP2,
RP11-597G23.1, SETDB2, GATAD1, RP11-215D10.1, AC132479.4, BTBD10P2, RP11-229P13.2, ARL5C, ACAN, KRT18P15, RP4-756H11.4, PLCXD1, MIXL1, KLF4P1, GNAI3, MAST1, HERC2, RP11-452G18.1, SPATA31C1, FAM177A1, IDO2, TMPRSS7, TRAPPC5, PSMD9, YWHAQP5,
HMGB3P21, RPS6P20, CATSPERD, ESCO1, C9orf85, NBR2, IL40, RPS6KB1, OR10A4, SNRPFP3, NPAP1P3, NPAP1P2, FNDC3CP, NOL9, RP11-58A11.2, DHRS7B, ING5, RP11-266I3.1, LAT2, AKR1D1P1, GREB1, PLA2G2C, AC024592.12, RPS3AP14, CTBP2P2,
VENTXP4, BPIFB5P, PSPN, ART1, SAPCD2P3, TM2D1, RP11-62E14.2, RPL7AP2, DZANK1, PBOV1, HSPA8P3, DCAF4L1, CLEC1B, AC092933.4, APOL5, GABPB2, MRPL42, GATA1, AP006285.1, AP006285.2, EPN1, TRIM73, COX6B2, DNAAF8, CA5A,
AC006509.7, TRAPPC4, MS4A5, RP11-252I14.1, RP11-166O4.4, RPS27L, ZNF7, ZDHHC24, TRIM72, KRT8P39, PUS1, RP11-383J24.2, PDILT, ZNF789, BTN2A3P, PSMD11, ZNF101, GHRH, KLK10, RP11-753G20.2, ASB16, RPSAP42, LRRC36, ZNF771, FTLP10,
NUP210L, ZBTB8A, ILKAP, CHST12, PRR27, AC131056.6, SMIM7, TRPV1, ARHGAP42P4, RP5-859M6.1, PADI4, ZNF445, OR1AB1P, ARIH2, CYRIB, RP11-1348G14.1, GTF2IP11, AC108925.1, LY6G5C, OR11H6, LARP7P1, AC126544.4, EPB41L4A, PMCHL1, GPN2
